Disease: ulnar-mammary syndrome
Species: Danio rerio
Database: Alliance of Genome Resources disease annotations
Description: A syndrome that is characterized by posterior limb deficiencies or duplications, apocrine/mammary gland hypoplasia and, or dysfunction, abnormal dentition, delayed puberty in males, and genital anomalies and that has material basis in heterozygous mutation in the TBX3 gene.
Identifier: DOID:0060614
Synonyms: Pallister ulnar-mammary syndrome; Schinzel syndrome; ulnar-mammary syndrome of Pallister; UMS
Parent terms: is a autosomal dominant disease; is a syndrome; is a breast disease; is a Multiple Abnormalities
Evidence codes: IEA electronic annotation

Associated genes (2):
- tbx3b (T-box transcription factor 3b): implicated via orthology, IEA based on TBX3 (Hsa)
- tbx3a (T-box transcription factor 3a): implicated via orthology, IEA based on TBX3 (Hsa), Tbx3 (Mmu)
